# IL27R -> STAT Signaling

Organism: Homo sapiens
Source: Enrichr library Elsevier Pathway Collection
Set type: genes taking part in a curated pathway
Resource: http://www.transgene.ru/disease-pathways/

Genes (9):
IL27, IL27RA, JAK1, JAK2, RORC, STAT1, STAT3, STAT4, TBX21
